Organism: Candida albicans SC5314
Source: Candida Genome Database phenotype annotations

Genes whose perturbation gives this phenotype (1):
- VPS11 (tethering complex subunit): null, homozygous diploid, classical genetics PMID:16215175; reduction of function, heterozygous diploid, classical genetics, sensitivity is intermediate between that of the homozygous null mutant and wild type PMID:16215175

Phenotype: resistance to chemicals: decreased (vanadate(3-))
Parent terms: is a resistance to chemicals: decreased
